Organism: Homo sapiens
Source: Harmonizome dataset HMDB Metabolites of Enzymes
Set type: metabolite
Association: protein-metabolite associations by manual literature curation
Measurement: association by literature curation

Genes (34):
MOGAT1, DGAT2, APOB, PNPLA4, PLB1, PNLIP, CPT2, PNLIPRP2, MOGAT2, MOGAT3, CETP, APOC3, SLC27A1, MGLL, P4HB, CD36, CPT1A, PNPLA3, LIPG, APOA1, LIPC, APOA5, APOA4, LIPF, LIPA,
LIPE, DGAT1, MTTP, PNLIPRP1, APOE, CES1, LPL, CEL, CPT1B

Gene list: TG(16:0/20:4(8Z,11Z,14Z,17Z)/18:1(11Z))
Link: http://www.hmdb.ca/metabolites/HMDB44536
